Organism: Saccharomyces cerevisiae S288C
Source: Gene Ontology annotations
Aspect: biological process
Evidence codes: IMP mutant phenotype

Genes annotated directly (5):
- FRT1 (Frt1p): involved in, IMP PMID:15189990
- FRT2 (Frt2p): involved in, IMP PMID:15189990
- ROX1 (Rox1p): involved in, IMP PMID:21299653
- TTI2 (Tti2p): involved in, IMP PMID:27172216
- USV1 (Usv1p): involved in, IMP PMID:18667581

Further genes annotated to more specific terms (4):
CDC55, CRZ1, GUP2, MSN1

GO term: cellular response to salt stress
Any process that results in a change in state or activity of a cell (in terms of movement, secretion, enzyme production, gene expression, etc.) as a result of a stimulus indicating an increase or decrease in the concentration of salt (particularly but not exclusively sodium and chloride ions) in the environment.
Identifier: GO:0071472
Synonyms: cellular response to ionic osmotic stress; cellular salinity response
Parent terms: is a response to salt stress; is a cellular response to osmotic stress
Child terms with annotated genes: cellular hyperosmotic salinity response (4)
